microRNA set: Cux1
Species: Homo sapiens
Database: miEAA, miRTarBase mature

microRNAs (1):
- hsa-miR-122-5p
